Set: Glomus Cells
Species: Homo sapiens
Database: Enrichr library PanglaoDB Augmented 2021
Set type: marker genes of a cell type
Resource: https://panglaodb.se/

Genes (127):
COXFA4L2, SEMA6D, HMOX2, NES, FBXL7, PTPN21, EFNB3, SHC2, CALD1, FNDC4, NFASC, NDRG4, IL6ST, GPC1, GPC6, ASIC1, LIFR, EPAS1, VIM, ARHGEF25, CPE, ADGRL2, CHST3, PKDCC, SMARCA1,
ANK2, ADCY5, DKK3, THY1, CAP2, HSPB8, BCAR1, FIGN, MEIS3, COL16A1, DRD2, ASIC3, COL6A1, EDIL3, BGN, ISLR, NOS1, PPP1R3C, GUCY1A2, LRCH2, SDC3, GFRA1, DCLK1, SYNDIG1, TCEAL7,
KCNK3, CHST1, LIMCH1, KCNJ8, IGFBP5, PLPP3, ARHGEF17, CTH, TNFRSF1A, HSPA12A, AMOTL2, TEAD1, SRRM3, FERMT2, NUAK1, ARNT2, CRYAB, ANGPTL2, GPRC5B, CBS, GAP43, PHOX2B, TH, DPYSL3, SLIT2,
PDZRN3, PRICKLE2, TMEM47, IL1R1, ANTXR1, TLN2, COL4A1, TMEM59L, FAM13C, MMP9, COX4I2, FIBIN, ZNF423, TENM3, PLPPR4, OBSL1, ABCC8, LARP6, SFRP1, DAB2IP, KCNJ11, KCNK9, BOC, HTRA1, PCDHGC3,
CRMP1, GFRA2, PTH1R, PTN, MPDZ, MAP6, SMIM10L2B, CNTFR, COL4A2, CACNA2D1, MAP1B, NR2F1, LRP4, ID4, PHLDB1, RBFOX2, PCDHB4, NTM, MAGI1, FRZB, LMOD1, EDNRA, NACAD, EPB41L1, SCARA3,
PALM, GJA1
